GO Biological Process Annotations
Organism: Homo sapiens
Source: Harmonizome
curated annotations of genes with biological processes

CTNNB1, SHH (positive regulation of epithelial cell proliferation involved in prostate gland development; Any process that increases the rate, frequency or extent of epithelial cell proliferation that contributes to the progression of the prostate gland over time. (Gene Ontology, GO_0060769))
FUT7, NCOR1 (cd4-positive, cd25-positive, alpha-beta regulatory t cell differentiation; The process in which a precursor cell type acquires the specialized features of a CD4-positive, CD25-positive, alpha-beta regulatory T cell. (Gene Ontology, GO_0002361))
MESP1 (cell migration involved in heart formation; The orderly movement of a cell from one site to another that contribute to the formation of the heart. The initial heart structure is made up of mesoderm-derived heart progenitor cells and neural crest-derived cells. (Gene Ontology, GO_0060974))
EREG (primary follicle stage; The stage in oogenesis when a single layer of cuboidal follicle cells surrounds the oocyte. The oocyte nucleus is large. (Gene Ontology, GO_0048160))
CCL2 (negative regulation of natural killer cell chemotaxis; Any process that stops, prevents or reduces the frequency, rate or extent of natural killer cell chemotaxis. (Gene Ontology, GO_2000502))
CLN8, KCNJ10 (amino acid uptake involved in synaptic transmission; The uptake of amino acid neurotransmitters by neurons or glial cells. This process leads to inactivation and recycling of neurotransmitters. (Gene Ontology, GO_0051933))
COMT (positive regulation of homocysteine metabolic process; Any process that activates or increases the frequency, rate or extent of the chemical reactions and pathways involving homocysteine. (Gene Ontology, GO_0050668))
CAV1, PDE4D, PLN, RAMP3, RYR2, SRC (g-protein coupled receptor signaling pathway involved in heart process; An G-protein coupled receptor signaling pathway which contributes to a circulatory system process carried out by the heart. (Gene Ontology, GO_0086103))
BECN1 (regulation of mitotic attachment of spindle microtubules to kinetochore)
STEAP3, TP73 (positive regulation of intrinsic apoptotic signaling pathway in response to dna damage by p53 class mediator; Any process that activates or increases the frequency, rate or extent of intrinsic apoptotic signaling pathway in response to DNA damage by p53 class mediator. (Gene Ontology, GO_1902167))
PAK2, RFFL, RNF34 (regulation of cysteine-type endopeptidase activity involved in execution phase of apoptosis; Any process that modulates the frequency, rate or extent of cysteine-type endopeptidase activity involved in execution phase of apoptosis. (Gene Ontology, GO_2001270))
F2RL1 (regulation of neutrophil mediated killing of symbiont cell; Any process that modulates the rate, frequency or extent of neutrophil mediated killing of a symbiont cell, the directed killing of a symbiont target cell by a neutrophil. (Gene Ontology, GO_0070949))
BCS1L, SLC25A33, TTC19, UQCC1, UQCC2 (mitochondrial respiratory chain complex iii assembly; The aggregation, arrangement and bonding together of a set of components to form the cytochrome bc(1) complex (also known as ubiquinol-cytochrome c reductase), in the mitochondrial inner membrane. (Gene Ontology, GO_0034551))
BAD, BCL2L1, BCL2L11, SERPINB9 (modulation by symbiont of host apoptotic process; Any process in which an organism modulates the frequency, rate or extent of programmed cell death in the host, where programmed cell death proceeds by apoptosis. The host is defined as the larger of the organisms involved in a symbiotic interaction. (Gene Ontology, GO_0052150))
FKBP1B, RYR2 (positive regulation of sequestering of calcium ion; Any process that activates or increases the frequency, rate or extent of the binding or confining calcium ions such that they are separated from other components of a biological system. (Gene Ontology, GO_0051284))
NAV2 (regulation of systemic arterial blood pressure by baroreceptor feedback; The neural regulation of blood pressure in which baroreceptors sense the amount of stretch occurring in vessels and respond to the input via central nervous system control. (Gene Ontology, GO_0003025))
APAF1 (response to g1 dna damage checkpoint signaling; A process that acts directly to delay or stop progression through the cell cycle in response to signals generated as a result of mitotic cell cycle G1/S transition DNA damage checkpoint signaling; contributes to a mitotic cell cycle G1/S transition DNA damage checkpoint. (Gene Ontology, GO_0072432))
AMOT, AMOTL1 (establishment of cell polarity involved in ameboidal cell migration; The specification and formation of anisotropic intracellular organization that contributes to the self-propelled directed movement of an ameboid cell. (Gene Ontology, GO_0003365))
NLGN3, RELN, SHANK3 (positive regulation of glutamate receptor signaling pathway; Any process that activates or increases the frequency, rate or extent of glutamate receptor signaling pathway. (Gene Ontology, GO_1900451))
AKT1, MAPK1, NPR2, PDE1B, STAT5A (response to granulocyte macrophage colony-stimulating factor; Any process that results in a change in state or activity of a cell or an organism (in terms of movement, secretion, enzyme production, gene expression, etc.) as a result of a granulocyte macrophage colony-stimulating factor stimulus. (Gene Ontology, GO_0097012))
ADORA1, AVPR2, COMT, SPX, UTS2, UTS2R (negative regulation of renal sodium excretion; Any process that decreases the amount of sodium excreted in urine over a unit of time. (Gene Ontology, GO_0035814))
APCS, PTX3 (negative regulation by host of viral glycoprotein metabolic process; A process in which a host organism stops, prevents or reduces the frequency, rate or extent of viral glycoprotein metabolic process. (Gene Ontology, GO_0044871))
CFTR (positive regulation of voltage-gated chloride channel activity; Any process that activates or increases the frequency, rate or extent of voltage-gated chloride channel activity. (Gene Ontology, GO_1902943))
CELSR1, VANGL2 (orthogonal dichotomous subdivision of terminal units involved in lung branching morphogenesis; The process in which a lung bud bifurcates perpendicular to the plane of the previous bud. (Gene Ontology, GO_0060488))
KMT2A, NAP1L2, SIRT1, WBP2 (regulation of histone h3-k14 acetylation; Any process that modulates the frequency, rate or extent of the addition of an acetyl group to histone H3 at position 14 of the histone. (Gene Ontology, GO_0071440))
GJA5, RYR2 (regulation of av node cell action potential; Any process that modulates the frequency, rate or extent of action potential creation, propagation or termination in an atrioventricular node myocyte. This typically occurs via modulation of the activity or expression of voltage-gated ion channels. (Gene Ontology, GO_0098904))
CSGALNACT1, EXT1, EXT2 (heparan sulfate proteoglycan biosynthetic process, polysaccharide chain biosynthetic process; The chemical reactions and pathways resulting in the formation of polysaccharide chain component of heparan sulfate proteoglycan. (Gene Ontology, GO_0015014))
ABCA7, APOE, CLU, HAP1, OLFM1, SORL1 (negative regulation of cellular amide metabolic process; Any process that stops, prevents, or reduces the frequency, rate or extent of the chemical reactions and pathways involving amides. (Gene Ontology, GO_0034249))
BMAL1, CYP26B1, GPC1, MEF2C, TBX1 (positive regulation of skeletal muscle cell differentiation; Any process that activates or increases the frequency, rate or extent of skeletal muscle cell differentiation. (Gene Ontology, GO_2001016))
RAB10, RAB3GAP1, RAB3GAP2 (establishment of protein localization to endoplasmic reticulum membrane; The directed movement of a protein to a specific location in the endoplasmic reticulum membrane. (Gene Ontology, GO_0097051))
